PRPH (Homo sapiens): relations recorded in curated interaction databases

PRPH interacts with AAK1 (BioGRID) [PMID 34079125]; ABLIM1 (BioGRID) [PMID 34079125]; ALDH1A2 (BioGRID) [PMID 34079125]; ANLN (BioGRID) [PMID 31586073]; ARFGAP2 (BioGRID) [PMID 34079125]; ARHGAP21 (BioGRID) [PMID 34079125]; ARHGAP32 (BioGRID) [PMID 34079125]; ARIH1 (BioGRID) [PMID 27565346]; ARNT2 (IntAct) [PMID 32814053]; ASNS (BioGRID) [PMID 34079125]; ATL1 (IntAct) [PMID 32814053]; BAG3 (BioGRID) [PMID 34079125]; BICD1 (BioGRID) [PMID 34079125]; BICD2 (BioGRID) [PMID 34079125]; BMI1 (IntAct) [PMID 34316702]; BRD7 (BioGRID) [PMID 30940648]; BRK1 (IntAct) [PMID 32814053]; C19orf44 (BioGRID) [PMID 34079125]; C1D (BioGRID) [PMID 33961781]; C1orf198 (BioGRID) [PMID 34079125]; C6orf132 (BioGRID) [PMID 34079125]; CALU (BioGRID) [PMID 22939629]; CAMSAP3 (BioGRID) [PMID 34079125]; CAPZA1 (BioGRID) [PMID 34079125]; CCDC120 (IntAct) [PMID 32814053].
PRPH interacts with CCDC85C (BioGRID) [PMID 34079125]; CCND1 (BioGRID) [PMID 21654808]; CCT2 (BioGRID) [PMID 34079125]; CDC37 (IntAct/BioGRID) [PMID 32296183]; CDH2 (BioGRID) [PMID 22939629]; CDK1 (BioGRID) [PMID 34079125]; CENPV (IntAct) [PMID 32814053]; CEP41 (BioGRID) [PMID 34079125]; CFAP97 (BioGRID) [PMID 34079125]; CHMP4B (BioGRID) [PMID 31586073]; CIT (BioGRID) [PMID 31586073]; CKB (BioGRID) [PMID 34079125]; CKS2 (BioGRID) [PMID 34079125]; COPS3 (IntAct) [PMID 32814053]; COX15 (IntAct/BioGRID) [PMID 29128334]; CRK (BioGRID) [PMID 34079125]; CRY1 (IntAct) [PMID 23133559]; CRYAA (IntAct) [PMID 32814053]; CSTF2T (BioGRID) [PMID 34079125]; CT55 (IntAct/BioGRID) [PMID 32296183]; CUL3 (IntAct/BioGRID) [PMID 21145461]; CUL4B (BioGRID) [PMID 28225217]; DDX19B (BioGRID) [PMID 34079125]; DDX6 (IntAct/BioGRID) [PMID 32296183]; DES (IntAct/BioGRID) [PMID 32296183, 32814053, 33961781].
PRPH interacts with DLST (IntAct/BioGRID) [PMID 29128334]; DNAJA2 (BioGRID) [PMID 34079125]; DPF2 (BioGRID) [PMID 28533407]; DRG1 (BioGRID) [PMID 34079125]; DSP (BioGRID) [PMID 34079125]; ECT2 (BioGRID) [PMID 31586073]; EIF4H (BioGRID) [PMID 34079125]; ENKUR (IntAct) [PMID 32814053]; ENO1 (BioGRID) [PMID 34079125]; ESR2 (IntAct) [PMID 21182203]; ETFA (BioGRID) [PMID 34079125]; EXOC4 (BioGRID) [PMID 34079125]; EXPH5 (BioGRID) [PMID 34079125]; FAAP20 (BioGRID) [PMID 34079125]; FAM167A (IntAct/BioGRID) [PMID 28514442, 32814053, 33961781]; FAM83B (BioGRID) [PMID 34079125]; FARSA (BioGRID) [PMID 34079125]; FBXW7 (BioGRID) [PMID 25720964]; FCHO1 (IntAct/BioGRID) [PMID 32296183]; GABARAPL1 (IntAct) [PMID 20562859]; GABARAPL2 (IntAct) [PMID 20562859]; GAN (BioGRID) [PMID 26460568]; GFAP (BioGRID) [PMID 34079125]; GOLGA2 (BioGRID) [PMID 34079125]; HAUS7 (IntAct) [PMID 32814053].
PRPH interacts with HEXIM1 (BioGRID) [PMID 29845934]; HGS (BioGRID) [PMID 34079125]; HINT1 (BioGRID) [PMID 34079125]; HNRNPU (BioGRID) [PMID 22939629]; HSD17B10 (IntAct/BioGRID) [PMID 29128334]; HSPA1A (BioGRID) [PMID 34079125]; HSPA1B (BioGRID) [PMID 34079125]; HSPA7 (BioGRID) [PMID 34079125]; IARS2 (BioGRID) [PMID 34079125]; IFFO1 (BioGRID) [PMID 34079125]; IFFO2 (BioGRID) [PMID 34079125]; IFT20 (IntAct) [PMID 32814053]; IFT74 (BioGRID) [PMID 34079125]; ILF3 (BioGRID) [PMID 22939629]; INA (BioGRID) [PMID 34079125]; INCA1 (IntAct/BioGRID) [PMID 32296183]; IPMK (BioGRID) [PMID 34079125]; IRAK1 (BioGRID) [PMID 34079125]; JUN (IntAct) [PMID 25609649]; KCTD17 (IntAct) [PMID 32814053]; KIAA0408 (IntAct) [PMID 32814053]; KIAA1217 (IntAct/BioGRID) [PMID 32814053, 34079125]; KIAA1671 (BioGRID) [PMID 34079125]; KIF14 (BioGRID) [PMID 31586073, 34079125]; KIF1B (BioGRID) [PMID 34079125].
PRPH interacts with KIF20A (BioGRID) [PMID 31586073]; KIF23 (BioGRID) [PMID 31586073]; KIF7 (BioGRID) [PMID 34079125]; KIFC3 (IntAct/BioGRID) [PMID 32296183]; KLC3 (IntAct) [PMID 32814053]; KRT14 (IntAct/BioGRID) [PMID 32296183]; KRT15 (IntAct/BioGRID/HPRD) [PMID 16189514]; KRT16 (IntAct/BioGRID) [PMID 32296183]; KRT18 (BioGRID) [PMID 34079125]; KRT19 (IntAct/BioGRID) [PMID 32296183, 32814053, 34079125]; KRT20 (IntAct/BioGRID) [PMID 32296183, 32814053]; KRT24 (IntAct/BioGRID) [PMID 32296183]; KRT27 (IntAct/BioGRID) [PMID 32296183]; KRT31 (IntAct/BioGRID) [PMID 32296183]; KRT33B (IntAct) [PMID 32814053]; KRT75 (IntAct/BioGRID) [PMID 32296183]; KRT8 (BioGRID) [PMID 33961781, 34079125]; LASP1 (BioGRID) [PMID 34079125]; LCA5L (IntAct/BioGRID) [PMID 32296183]; LDHB (BioGRID) [PMID 34079125]; LENG1 (IntAct/BioGRID) [PMID 32296183]; LIMD1 (BioGRID) [PMID 34079125]; LMNB1 (HPRD) [PMID 1986862]; LNX1 (IntAct/BioGRID) [PMID 23718855, 32296183, 32814053]; LPP (BioGRID) [PMID 34079125].
PRPH interacts with LURAP1L (IntAct) [PMID 32814053]; MAGOHB (IntAct/BioGRID) [PMID 32296183]; MAPT (IntAct) [PMID 35063084]; MPHOSPH9 (BioGRID) [PMID 34079125]; MTHFD1 (BioGRID) [PMID 22939629]; MYC (BioGRID) [PMID 35013218]; MYCN (BioGRID) [PMID 35013218]; MYO5A (HPRD) [PMID 12403814]; NDUFS4 (BioGRID) [PMID 22939629]; NENF (BioGRID) [PMID 22939629]; NES (BioGRID) [PMID 34079125]; NEUROD1 (IntAct) [PMID 32814053]; NFKB1 (IntAct) [PMID 25609649]; NUDT19 (BioGRID) [PMID 34079125]; NVL (IntAct) [PMID 32814053]; NXF1 (IntAct/BioGRID) [PMID 32296183]; OCRL (BioGRID) [PMID 34079125]; PATZ1 (IntAct) [PMID 32814053]; PDCD2L (BioGRID) [PMID 34079125]; PDHA1 (IntAct/BioGRID) [PMID 29128334]; PDLIM3 (BioGRID) [PMID 34079125]; PDLIM7 (BioGRID) [PMID 34079125]; PFKM (BioGRID) [PMID 34079125]; PHOX2A (IntAct) [PMID 32814053]; PIAS1 (IntAct) [PMID 32814053].
PRPH interacts with PIAS2 (IntAct/BioGRID) [PMID 32296183]; PIH1D2 (IntAct) [PMID 32814053]; PLEC (BioGRID) [PMID 34079125]; PLEKHG1 (BioGRID) [PMID 34079125]; PPP1R13B (IntAct/BioGRID) [PMID 32296183, 34079125]; PPP1R16B (IntAct) [PMID 32814053]; PPP1R18 (IntAct/BioGRID) [PMID 32296183]; PPP2R2B (BioGRID) [PMID 19156129]; PRC1 (BioGRID) [PMID 31586073]; PRKAA2 (IntAct/BioGRID) [PMID 32296183]; PRMT1 (BioGRID) [PMID 34728620]; PRPH2 (HPRD) [PMID 10681511]; PSMA1 (IntAct/BioGRID) [PMID 32296183]; PSMC2 (BioGRID) [PMID 34079125]; PSMD12 (BioGRID) [PMID 34079125]; RASSF8 (BioGRID) [PMID 34079125]; RBM11 (IntAct) [PMID 32814053]; RBM39 (BioGRID) [PMID 28302793]; RIPK2 (BioGRID) [PMID 34079125]; RNF112 (IntAct) [PMID 32814053]; RNF183 (IntAct) [PMID 32814053]; ROCK2 (BioGRID) [PMID 34079125]; RTCB (BioGRID) [PMID 34079125]; RUSF1 (IntAct) [PMID 32814053]; SACS (BioGRID) [PMID 34079125].
PRPH interacts with SAMD3 (IntAct) [PMID 32814053]; SCYL2 (BioGRID) [PMID 34079125]; SDCBP (BioGRID) [PMID 34079125]; SDHA (IntAct/BioGRID) [PMID 29128334]; SH3D19 (BioGRID) [PMID 34079125]; SIPA1L3 (BioGRID) [PMID 34079125]; SIRT2 (BioGRID) [PMID 34079125]; SMARCD1 (IntAct) [PMID 32814053]; SMG7 (BioGRID) [PMID 34079125]; SMOX (BioGRID) [PMID 33961781]; SNCA (BioGRID) [PMID 36634849]; SNW1 (IntAct) [PMID 32814053]; SNX6 (BioGRID) [PMID 34079125]; SOD1 (IntAct/BioGRID) [PMID 29128334]; SORBS1 (BioGRID) [PMID 34079125]; SPRTN (BioGRID) [PMID 33567341]; STK38 (BioGRID) [PMID 34079125]; STK38L (IntAct/BioGRID) [PMID 28514442, 33961781]; STUB1 (BioGRID) [PMID 34079125]; SYNC (IntAct/BioGRID) [PMID 28514442, 33961781]; SYNJ1 (BioGRID) [PMID 34079125]; SYNM (BioGRID) [PMID 34079125]; TAB2 (BioGRID) [PMID 34079125]; TARS2 (BioGRID) [PMID 34079125]; TBK1 (BioGRID) [PMID 34079125].
PRPH interacts with TBKBP1 (BioGRID) [PMID 34079125]; TCEA2 (IntAct/BioGRID) [PMID 32296183]; TCHP (BioGRID) [PMID 34079125]; TCP10L (IntAct/BioGRID) [PMID 32296183, 32814053]; TCP10L3 (BioGRID) [PMID 33961781]; TEN1 (IntAct) [PMID 32814053]; TFCP2 (BioGRID) [PMID 31501420]; TMEM54 (IntAct) [PMID 32814053]; TNRC6A (BioGRID) [PMID 34079125]; TOMM22 (BioGRID) [PMID 34079125]; TP53BP2 (BioGRID) [PMID 34079125]; TTC23 (IntAct/BioGRID) [PMID 32296183]; TUBGCP4 (IntAct) [PMID 32814053]; USH1G (IntAct) [PMID 32814053]; USP11 (BioGRID) [PMID 33567341]; USP54 (BioGRID) [PMID 34079125]; VDAC1 (IntAct/BioGRID) [PMID 29128334]; VIM (IntAct/BioGRID) [PMID 21900206, 32296183, 34079125]; VPS13C (BioGRID) [PMID 34079125]; WTAP (IntAct) [PMID 32814053]; YAP1 (BioGRID) [PMID 31501420]; ZC2HC1C (IntAct) [PMID 32814053]; ZC4H2 (IntAct/BioGRID) [PMID 32296183]; ZMAT2 (IntAct/BioGRID) [PMID 32296183]; ZMYM6 (BioGRID) [PMID 34079125].
PRPH interacts with ZNF232 (IntAct) [PMID 32814053]; ZNF444 (IntAct) [PMID 32814053]; ZNF572 (IntAct/BioGRID) [PMID 32296183].